# Common Variable Immunodeficiency 15

Organism: Homo sapiens
Source: Rat Genome Database disease ontology annotations
Evidence codes: IAGP association of genotype and phenotype

An autosomal dominant immunologic disorder characterized by the onset of severe recurrent infections in infancy or early childhood. Caused by heterozygous mutation in the SEC61A1 gene on chromosome 3q21.

Genes annotated directly (6):
- MYO9A (myosin IXA): IAGP from ClinVar
- PIK3CA (phosphatidylinositol-4,5-bisphosphate 3-kinase catalytic subunit alpha): IAGP from ClinVar
- RET (ret proto-oncogene): IAGP from ClinVar
- RHOG (ras homolog family member G): IAGP from ClinVar PMID:9614181
- SASH3 (SAM and SH3 domain containing 3): IAGP from ClinVar PMID:25741868
- SEC61A1 (SEC61 translocon subunit alpha 1): IAGP from OMIM; IAGP from ClinVar PMID:25741868

Identifier: DOID:9007541
Synonyms: CVID15
Parent terms: is a common variable immunodeficiency
